# ciliary muscle

Organism: Homo sapiens
Source: Harmonizome dataset TISSUES Text-mining Tissue Protein Expression Evidence Scores
Set type: tissue
Association: protein-tissue associations from automated text-mining of biomedical literature
Measurement: association by text-mining

One of the muscles that relax the zonules to enable the lens to change shape for focusing. The zonules are fibers that hold the lens suspended in position and enable it to change shape during accommodation. (BRENDA Tissue and Enzyme Source Ontology, BTO_0000654)

Genes (110):
NDUFA12, MYOC, MPZ, GALK2, PGF, PTGDS, CRYAB, MMP1, WDR36, VIP, FBN1, KLK1, EDNRA, EDN1, LOXL1, KRT8, CHRM3, NAA50, COL13A1, CALY, TAC1, CALCA, TRPC4, MMP2, CCN2,
SDHD, SLC18A3, TIMP2, MMP3, PTGER2, VIM, GAL, MYO1E, TH, ROCK1, MYO1C, PLEC, TGFB2, LTBP3, PLVAP, DECR1, LTBP2, CALD1, PTGFR, TRPC1, KNG1, NPY, SCG2, CLIC1, GUCY2C,
NPR1, TRPC3, FN1, MMP14, FGL2, SDCBP, SDC3, PSIP1, MGST1, TRPC6, CNOT8, PTGER4, VCL, VCAN, TIMP1, ADCY2, NPPC, PTGIR, ACHE, ROCK2, NPS, CHAT, CNR1, CALB2, KRT4,
GREM2, CRYAA, HSD17B1, MYRF, HGS, OPTN, KRT3, SIX3, ROCK1P1, WNT2, TAP1, RGS2, NPPA, NPTXR, ADCYAP1, MYLK, MMP25, ALDH1A1, ADRA1A, APOD, PLA2G1B, NOS3, MYH9, SSTR1, SYP,
GP2, MYBPC1, CAV2, COL7A1, CCN1, NRTN, TPM3, CAV3, CPE, CCK
